Organism: Homo sapiens
Source: Probes & Drugs

Targets (5):
- CYP3A4 (cytochrome P450 family 3 subfamily A member 4): biochemical pActivity 4.95
- KCNH2 (potassium voltage-gated channel subfamily H member 2): biochemical pActivity 4.8
- MDM2 (MDM2 proto-oncogene): biochemical pActivity 8.8
- MDM4 (MDM4 regulator of p53): biochemical pActivity 5.78
- TP53 (tumor protein p53): biochemical pActivity 8.8

Compound: PD128624
